NP-506
Homo sapiens, Probes & Drugs

Targets (4):
- PDGFRB (platelet derived growth factor receptor beta): biochemical pActivity 7.4
- EGFR (epidermal growth factor receptor): biochemical pActivity 5.46
- FGFR1 (fibroblast growth factor receptor 1): cellular pActivity 7.0
- KDR (kinase insert domain receptor): biochemical pActivity 7.16
